# regulation of DNA damage checkpoint

Organism: Homo sapiens
Source: Gene Ontology annotations
Aspect: biological process
Evidence codes: IBA biological aspect of ancestor; IDA direct assay; IEA electronic annotation; IMP mutant phenotype; ISS sequence or structural similarity; NAS non-traceable author statement

Any process that modulates the frequency, rate or extent of a DNA damage checkpoint.

Genes annotated directly (17):
- BRCA2 (BRCA2 DNA repair associated): involved in, NAS PMID:14636569
- ETAA1 (ETAA1 activator of ATR kinase): involved in, IDA PMID:27723717; IDA PMID:27723720; IBA
- SKP1 (S-phase kinase associated protein 1): involved in, NAS PMID:33784509
- NEK1 (NIMA related kinase 1): involved in, IEA
- BRCC3 (BRCA1/BRCA2-containing complex subunit 3): involved in, NAS PMID:14636569
- CRY1 (cryptochrome circadian regulator 1): involved in, ISS; IEA
- RAD51 (RAD51 recombinase): involved in, NAS PMID:14636569
- RBX1 (ring-box 1): involved in, NAS PMID:33784509
- FBXO4 (F-box protein 4): involved in, NAS PMID:33784509
- WDR76 (WD repeat domain 76): involved in, IBA
- FEM1B (fem-1 homolog B): involved in, IMP PMID:19330022
- BARD1 (BRCA1 associated RING domain 1): involved in, NAS PMID:14636569
- RFWD3 (ring finger and WD repeat domain 3): involved in, IMP PMID:21504906
- CUL1 (cullin 1): involved in, NAS PMID:33784509
- BABAM2 (BRISC and BRCA1 A complex member 2): involved in, NAS PMID:14636569
- BRCA1 (BRCA1 DNA repair associated): involved in, NAS PMID:14636569
- RPA2 (replication protein A2): involved in, IMP PMID:21504906

Complexes and other annotated entities (2):
- SCF E3 ubiquitin ligase complex, FBXO4 variant: involved in, NAS PMID:33784509
- BRCC E3 ubiquitin ligase complex: involved in, NAS PMID:14636569

Further genes annotated to more specific terms (7):
MAP3K20, PPP1R10, TTI2, BRD4, CCAR2, TELO2, TTI1

Identifier: GO:2000001
Parent terms: is a regulation of cellular response to stress; is a regulation of cell cycle checkpoint
Regulates: regulates DNA damage checkpoint signaling
Child terms with annotated genes: regulation of mitotic DNA damage checkpoint (2); negative regulation of DNA damage checkpoint (2); positive regulation of DNA damage checkpoint (5)
